# regulation of skeletal muscle contraction via regulation of action potential (GO:0014861)

Organism: Rattus norvegicus
Source: miEAA, GO Annotations indirect mature

microRNAs (2):
rno-miR-1-3p rno-miR-16-5p
